Organism: Candida parapsilosis CDC317
Source: Gene Ontology annotations
Aspect: biological process
Evidence codes: IEA electronic annotation

Genes annotated directly (1):
- TOR1 (phosphatidylinositol kinase-related protein kinase): acts upstream of or within, IEA

GO term: negative regulation of macroautophagy
Any process that stops, prevents, or reduces the frequency, rate or extent of macroautophagy.
Identifier: GO:0016242
Synonyms: down regulation of macroautophagy; down-regulation of macroautophagy; downregulation of macroautophagy; negative regulation of starvation-induced autophagy
Parent terms: is a negative regulation of autophagy; is a regulation of macroautophagy
Regulates: negatively regulates macroautophagy
